Organism: Mus musculus
Source: miEAA, miRTarBase mature

microRNAs (4):
mmu-miR-495-3p, mmu-miR-1192, mmu-miR-3076-3p, mmu-miR-654-5p

microRNA set: Gucy2f
